axon hillock
Canis lupus familiaris, Gene Ontology annotations

Portion of the neuronal cell soma from which the axon originates.

Identifier: GO:0043203
Parent terms: is a cellular anatomical structure; part of axon; part of neuronal cell body
Aspect: cellular component
Evidence codes: IBA biological aspect of ancestor; IEA electronic annotation

Genes annotated directly (4):
- MAP2 (microtubule associated protein 2): is active in, IBA | located in, IEA
- NDEL1 (nudE neurodevelopment protein 1 like 1): located in, IEA
- PRKCZ (protein kinase C zeta): located in, IEA
- TPX2 (TPX2 microtubule nucleation factor): located in, IEA
